Set: PMC3435504-msb201237-s2.xls-Supp_Table_4b-REST_REST
Species: Homo sapiens
Database: Harmonizome dataset Rummagene Transcription Factor Associations 2026
Study: PMC3435504
Set type: transcription factor
Association: gene-transcription factor associations from automated text-mining of biomedical literature
Measurement: association by text-mining

Genes (94):
ADAM15, ADORA2B, ANTKMT, APLP1, ARMH3, ARRB1, ATN1, ATP6V0A1, ATP6V1B2, BEX1, C2CD2, CA10, CALM1, CAMKV, CDK5R1, CLSTN1, CRAT, CRH, CRIP2, DHPS, DNM3, DYRK1A, EGR3, FBXL15, GAS6,
GDAP1L1, GGA1, GPR6, GRM4, GRM8, HPCA, HRH3, HTR5A, IBA57, INA, ISCU, KCNK12, KLHL26, L1CAM, LRRK1, MAPK11, MAPK8IP1, MMP24, MTHFD2L, MYRF, NCLN, NEFH, NENF, NOX5, NQO1,
NRXN2, NTRK1, OPRL1, P2RX1, PCNT, PDP1, PIM2, PIP4K2B, PISD, PLEKHB2, POU4F3, PPA1, PSD, PTPA, PTPRN, RNF11, RPH3A, RPS6KA4, RUNDC3A, SAMHD1, SCAMP5, SEC14L5, SEMA3F, SEPHS2, SIRT3,
SIX5, SLC12A5, SLC49A3, SLC6A12, SLC8A2, SST, STIM1, STMN3, SYP, TASP1, TECPR2, THEM6, TMEM53, TRAP1, VGF, WNT10B, ZNF335, ZNF646, ZNF668
